# Mental Disorders

Organism: Homo sapiens
Source: Comparative Toxicogenomics Database

Marker or mechanism genes (12):
- ABCB1 (ATP binding cassette subfamily B member 1): PMID 17015054
- COMT (catechol-O-methyltransferase): PMID 16780746
- DDC (dopa decarboxylase): PMID 2969953
- DGCR8 (DGCR8 microprocessor complex subunit): PMID 18469815
- DTNBP1 (dystrobrevin binding protein 1): PMID 25298178
- IFNA2 (interferon alpha 2): PMID 10715301
- LMX1B (LIM homeobox transcription factor 1 beta): PMID 20199424
- MAOA (monoamine oxidase A): PMID 22340208
- NOS1 (nitric oxide synthase 1): PMID 17426488
- POMC (proopiomelanocortin): PMID 18056188
- TRPC6 (transient receptor potential cation channel subfamily C member 6): PMID 21059368
- XK (X-linked Kx blood group antigen, Kell and VPS13A binding protein): PMID 11261514

Identifier: MESH:D001523
